Organism: Saccharomyces cerevisiae S288C
Source: Gene Ontology annotations
Aspect: biological process
Evidence codes: IBA biological aspect of ancestor; IEA electronic annotation; IGI genetic interaction; IMP mutant phenotype; IPI physical interaction

Genes annotated directly (14):
- AFR1 (Afr1p): involved in, IMP PMID:18552279
- BCY1 (cAMP-dependent protein kinase regulatory subunit BCY1): involved in, IGI with RAS2 (has input LTE1) PMID:12782684; IGI with RAS1 (has input LTE1) PMID:12782684
- BNI5 (Bni5p): involved in, IMP PMID:41196235
- BUD4 (Bud4p): involved in, IMP (has input BUD3) PMID:22553209; IMP (has input AXL2) PMID:22553209; IMP (has input AXL1) PMID:22553209; IBA
- CDC11 (septin CDC11): involved in, IGI with SHS1 (has input MYO1) PMID:25971666; IGI with SHS1 (has input BNI5) PMID:25971666; IBA
- CHS3 (chitin synthase CHS3): involved in, IMP (has input CHS7) PMID:29405545
- DMA1 (ubiquitin-conjugating protein DMA1): involved in, IGI with DMA2 PMID:22570619; IEA
- DMA2 (ubiquitin-conjugating protein DMA2): involved in, IGI with DMA1 PMID:22570619; IEA
- ELM1 (serine/threonine protein kinase ELM1): involved in, IMP (has input BNI5) PMID:41196235
- RAS1 (Ras family GTPase RAS1): involved in, IGI with BCY1 (has input LTE1) PMID:12782684; IGI with RAS2 (has input LTE1) PMID:12782684; IEA
- RAS2 (Ras family GTPase RAS2): involved in, IGI with BCY1 (has input LTE1) PMID:12782684; IGI with RAS1 (has input LTE1) PMID:12782684; IEA
- RGL1 (Rgl1p): involved in, IMP PMID:22344253; IPI with TUS1 PMID:22344253
- SHS1 (septin SHS1): involved in, IGI with CDC11 (has input MYO1) PMID:25971666; IGI with CDC11 (has input BNI5) PMID:25971666; IBA
- SPR28 (septin SPR28): involved in, IBA

GO term: protein localization to bud neck
A process in which a protein is transported to, or maintained at, a location within a cellular bud neck.
Identifier: GO:0097271
Synonyms: protein localisation to bud neck; protein localization to cellular bud neck
Parent terms: is a intracellular protein localization
